# ATP biosynthetic process (GO:0006754)

Organism: Drosophila melanogaster
Source: FlyEnrichr library GO Biological Process GeneRIF Predicted zscore
Set type: genes predicted for the term from their co-expression with genes already linked to it

Genes (52):
Ace, app, Atg1, bchs, beta-Spec, CenG1A, CG3632, crb, Dab, DIP2, drpr, dve, Dys, ewg, futsch, Hsp70Bc, inaE, jvl, Khc-73, lap, Lerp, Lpin, Lrrk, ltl, Mctp,
Mhcl, milt, Nf1, nwk, par-1, Pcf11, ph-d, Pkn, pyd, Rbcn-3A, rg, rhea, shot, sick, siz, sky, spen, Su(z)2, tay, TyrR, unc-13, WASp, Wdr62, wit, wnd,
wrd, zfh2
